# 3-methylglutaconic aciduria type 1

Organism: Danio rerio
Source: Alliance of Genome Resources disease annotations
Evidence codes: IEA electronic annotation

A 3-methylglutaconic aciduria that has material basis in homozygous or compound heterozygous mutation in the AUH gene on chromosome 9q22.31.

Associated genes (2):
- auh (AU RNA binding methylglutaconyl-CoA hydratase): implicated via orthology, IEA based on AUH (Hsa)
- echdc2 (enoyl-CoA hydratase domain containing 2): implicated via orthology, IEA based on CG8778 (Dme)

Identifier: DOID:0110002
Synonyms: 3-methylglutaconic aciduria type I; 3-methylglutaconyl-CoA hydratase deficiency; 3MG-CoA hydratase deficiency; AUH-RELATED DISORDER; MGA1; MGA type I
Parent terms: is a autosomal recessive disease; is a 3-methylglutaconic aciduria
